Gene set: cellular response to cold (GO:0070417)
Species: Drosophila melanogaster
Database: FlyEnrichr library GO Biological Process GeneRIF Predicted zscore
Set type: genes predicted for the term from their co-expression with genes already linked to it

Genes (34):
- InR (Insulin-like receptor)
- chm (chameau)
- Ran (Ran)
- S (Star)
- mts (microtubule star)
- brat (brain tumor)
- gro (groucho)
- mnb (minibrain)
- Trf2 (TATA box binding protein-related factor 2)
- ADD1 (ADD domain-containing protein 1)
- RhoGAPp190 (Rho GTPase activating protein p190)
- g (garnet)
- mahe (maheshvara)
- Pc (Polycomb)
- CHES-1-like (Checkpoint suppressor 1-like)
- wdb (widerborst)
- chif (chiffon)
- Mkk4 (MAP kinase kinase 4)
- rin (rasputin)
- Crtc (CREB-regulated transcription coactivator)
- pum (pumilio)
- da (daughterless)
- Tlk (Tousled-like kinase)
- CtBP (C-terminal Binding Protein)
- fs(1)h (female sterile (1) homeotic)
- sqd (squid)
- AGO1 (Argonaute-1)
- slpr (slipper)
- hang (hangover)
- DCP2 (Decapping protein 2)
- Myc (Myc)
- ssp2 (short spindle 2)
- tws (twins)
- Set8 (SET domain containing 8)
